# GOBP_RESPONSE_TO_MISFOLDED_PROTEIN

Organism: Mus musculus
Source: MSigDB 2026.2.Mm, GO biological process

response to misfolded protein

Members (23):
Akirin2, Atxn3, Cav1, Clu, Cul3, Derl1, Dnajb12, Dnajb14, Dnajc18, F12, Hdac6, Klhl15, Ncoa3, Rara, Rnf126, Rxra, Sdf2l1, Stub1, Ube2w, Ubr4, Ubr5, Ufd1, Vcp

Exact source: GO:0051788
